# PMC5709060-pcbi.1005840.s015.xlsx-BRAF dn-Mean Of The Median Expression Levels For NRAS- And HRAS-mutated Samples Shown In The Parenthesis Respectively Was Computed BRAF

Organism: Homo sapiens
Source: Enrichr library Rummagene kinases
Set type: gene sets mined from supplementary tables of open-access papers
Resource: https://rummagene.com/

Genes (965):
AAAS, AACS, AANAT, ABCA3, ABCA8, ABCB1, ABCB8, ABCC8, ABHD6, ABLIM2, ABO, ABTB3, ACAD10, ACAD11, ACAD8, ACADS, ACBD5, ACRBP, ACSL1, ACSL3, ACTG2, ACVR1B, ACVRL1, ACYP1, ACYP2,
ADAMTS5, ADCY1, ADCY5, ADCY9, ADCYAP1R1, ADGRD1, ADSS1, AFF1, AGBL4, AGPAT1, AK2, AKAP1, AKAP8L, AKIRIN1, ALDH1L1, ALDH3A1, ALDH9A1, ALG9, ALKBH5, ALYREF, AMER2, AMIGO3, AMZ1, ANAPC13, ANGPT1,
ANKMY2, ANKRD24, ANKRD45, ANO10, ANO2, ANO3, ANXA6, AOC2, AP3D1, AP3M2, AP3S2, APBA2, APC2, APIP, APOA4, APOA5, APOM, AQP4, AQP7, AQP7B, AQP7P3, ARGLU1, ARHGAP22, ARHGAP35, ARHGEF25,
ARHGEF7, ARID1A, ARID3B, ARIH2, ARMC5, ARPC5, ARSG, ARVCF, ASIC3, ATG10, ATG13, ATN1, ATP5F1A, ATP5F1C, ATP5PB, ATP6V0D1, ATP6V0E2, ATP6V1C2, ATP6V1G2, ATP6V1H, ATRIP, ATRN, ATRNL1, AUH, B3GNT9,
B9D2, BAD, BAIAP2L1, BAMBI, BARX1, BCAN, BCKDHA, BCKDHB, BCL2L15, BCS1L, BDH1, BEND5, BFSP1, BIK, BLVRB, BOC, BRF1, BRPF1, BTBD16, BTNL9, C2CD2, C2CD4D, CACHD1, CACNA1I, CACNA2D2,
CACNA2D3, CACNB2, CACNB4, CACTIN, CADPS2, CALR, CAMK2G, CAMP, CAND2, CANX, CAPSL, CAPZB, CARTPT, CASP12, CATSPERZ, CBFA2T3, CC2D2A, CCDC149, CCDC17, CCDC178, CCDC8, CD27, CD36, CDC25A, CDCA7L,
CDIP1, CDK5RAP3, CDNF, CDRT4, CEACAM19, CEP20, CEP85, CGNL1, CHCHD6, CIB4, CISD1, CISD3, CKB, CKMT1A, CKMT1B, CKMT2, CLCNKA, CLCNKB, CLDN5, CLDND2, CLHC1, CLIP1, CLK3, CLYBL, CMBL,
CNDP2, CNNM1, CNNM2, CNPPD1, CNRIP1, CNTFR, CNTN2, COG7, COL11A2, COL14A1, COL9A1, COLEC11, COMTD1, COPZ1, COQ4, COQ8A, CORO6, COX19, COX6A1, CPT1A, CRADD, CRAT, CROT, CRPPA, CRYZ,
CSRP1, CTAGE1, CTAGE15, CTAGE4, CTAGE6, CTAGE8, CTAGE9, CTIF, CTNNA2, CTNNA3, CTNNBIP1, CUL3, CUX1, CUX2, CYB561, CYB561D1, CYGB, CYP1A2, CYP27A1, CYP27B1, CYP46A1, CYRIA, D2HGDH, DAAM2, DBT,
DCAF4, DCAF4L1, DCAF4L2, DCLK2, DCUN1D2, DDN, DDX19A, DENND11, DGAT2, DGKG, DHRS7, DIS3L2, DISP2, DLGAP1, DLL3, DMPK, DMRT3, DMTN, DNAAF3, DNAH10, DNAH11, DNAJA4, DNAJB11, DNAJC5, DNASE1L3,
DNMT3B, DOCK5, DPEP3, DRD1, DTNB, DUOX1, DUOXA2, DUSP22, DUSP26, DUSP28, DYM, EBF2, EBF3, EBF4, EBPL, ECE2, ECHDC2, ECSCR, EDN3, EEPD1, EFCC1, EGF, EIF2AK4, EIF4G3, EIF4H,
EIF5, ELAPOR2, ELMOD3, ELP3, ELP6, EME2, ENKUR, ENO2, ENPP3, EPHA8, EPHB6, EPHX1, EPS15L1, ERG, ERI2, ESAM, ESYT3, ETV2, EVI5, EXOC6, EXOG, EXTL3, FA2H, FAAH, FAM117A,
FAM162B, FAM167A, FAM181A, FAM216B, FAM53B, FAM76A, FBF1, FBXL17, FBXL22, FBXO10, FBXO16, FBXO46, FECH, FGF11, FGF12, FGF17, FGFR1, FHAD1, FHL5, FHOD3, FILIP1, FKBP11, FKBP2, FLT4, FMN1,
FNDC5, FOXO1, FOXP1, FPGT-TNNI3K, FREM2, FRMD4B, FZD4, GABRA5, GABRB3, GABRG1, GABRR2, GAL3ST2, GAL3ST3, GALNT10, GALNT17, GATA2, GATA5, GATD3, GCK, GCLC, GCNT2, GCNT3, GDPD3, GDPD5, GIMAP1,
GIMAP5, GLB1L2, GLCCI1, GMEB2, GMPPB, GMPR2, GNA14, GNAS, GNG4, GNPAT, GOLGB1, GOLPH3L, GOSR1, GP9, GPAM, GPD1L, GPER1, GPHA2, GPIHBP1, GPLD1, GPR107, GPR146, GPR158, GPR61, GPT2,
GPX3, GPX7, GRAMD1B, GTF3C1, H1-1, HACL2, HADHA, HDDC3, HDLBP, HHEX, HIBADH, HIBCH, HID1, HIGD1A, HLCS, HLTF, HOGA1, HOXB9, HSD17B12, HSD17B14, HSD17B8, HSF4, HSP90B1, HSP90B2P, HSPA12B,
HSPB7, HYAL1, IFT172, IGDCC3, IGDCC4, IL11RA, IL17D, ILDR2, INHBC, INPP5A, INPPL1, IQGAP2, IQSEC1, IRX6, ISOC2, JAKMIP3, JAM3, JARID2, JAZF1, JMJD7-PLA2G4B, KCNA2, KCNAB1, KCNE4, KCNH2, KCNK16,
KCNK3, KCNQ1, KCTD15, KDM2B, KHDC1, KHDC1L, KIF1A, KIF26A, KIF5A, KIF7, KLF15, KLHDC3, KLHDC8B, KLHL23, KMT5A, KNSTRN, KPNA3, KRT10, KRT71, LAMC3, LARP1, LDB2, LDHD, LEAP2, LGALS4,
LIN54, LIN7B, LMF1, LMNTD1, LMO2, LNPK, LPGAT1, LRRC24, LRRC34, LRRC43, LRRC45, LRRC71, LRRC73, LRSAM1, LRTM2, LSMEM1, LYRM2, MACO1, MAGEL2, MAGI3, MAGOHB, MAJIN, MANF, MAP1LC3A, MAP2K6,
MAP3K9, MAP7, MAPDA, MAPK8, MAPKAP1, MAPRE1, MAPRE3, MAPT, MARK3, MARVELD2, MATCAP1, MBLAC1, MCCC1, MCF2L, MCRIP2, ME1, MED29, MEF2C, MEGF8, MEPCE, METTL22, METTL25B, MGAT5B, MIA2, MIB2,
MLEC, MMEL1, MMP15, MOCS1, MPHOSPH6, MPP2, MRI1, MROH7, MRPL16, MRPL44, MRPL57, MRPS11, MRPS35, MSANTD1, MSI1, MSX2, MT1X, MT2A, MT3, MTA3, MTARC1, MTFR1L, MTUS2, MTX1, MTX3,
MVD, MXI1, MYCBPAP, MYCT1, MYL3, MYL6, MYLK, MYLK2, MYLK3, MYO15A, MYO15B, MYOM2, MYT1, NAA40, NAA60, NAPB, NAXD, NBEA, NCALD, NCAN, NDFIP1, NDUFB2, NDUFB3, NDUFS2, NDUFS4,
NEB, NECAB3, NEK8, NELL1, NEU4, NFE2, NFKBIB, NFYC, NICN1, NIPA1, NKIRAS2, NKPD1, NLK, NME4, NOSTRIN, NOVA1, NPPC, NPR1, NPY, NR0B2, NR2F2, NRG3, NRL, NRXN2, NSUN7,
NT5C2, NUCB2, NUDT12, NUDT13, OAZ2, OBSL1, ODAD3, OLFM2, ONECUT2, OPA3, OPLAH, OR2L13, ORC4, OS9, OSBPL2, OSBPL9, OXNAD1, P2RY1, P2RY14, P3H4, PAGR1, PAK1, PARK7, PARM1, PAX2,
PCBD2, PCED1A, PDCD4, PDE10A, PDE2A, PDE4A, PDE4B, PDE4D, PDE6B, PDE7B, PDE8B, PDGFD, PDIA4, PDIA5, PEBP4, PER1, PEX3, PFKM, PGF, PGLYRP2, PGS1, PHACTR2, PHAF1, PHF11, PHF20L1,
PHF21A, PHF21B, PHLPP1, PIGV, PIGY, PIP, PLA2G3, PLA2G4B, PLA2G6, PLD1, PLEKHB1, PLPBP, PNKD, PNMA8A, PNPLA7, PODXL2, POFUT2, POLR3B, POLR3K, POMGNT2, POMT2, POP5, POPDC2, POPDC3, POU4F3,
PP2D1, PPFIA3, PPIL1, PPM1H, PPP1R3C, PPP2R2C, PPP2R5A, PPP2R5B, PPP3CC, PRDM6, PRDX1, PRDX3, PRELID3B, PRKRIP1, PRORP, PROSER1, PRPF40B, PRRT4, PRSS16, PRSS35, PRXL2A, PSMG4, PSPH, PTDSS2, PTER,
PTGR3, PTH1R, PYGM, PYROXD2, QPRT, RAB17, RAB19, RABEP1, RALGDS, RANBP17, RAPSN, RASGRP3, RASSF4, RBFA, RBM20, RBP7, RBPMS2, RCBTB1, RCVRN, RECQL5, REPIN1, RFLNB, RFTN2, RFX2, RGCC,
RGS17, RGS20, RGS7, RHCE, RHD, RHOBTB1, RHOT1, RILP, RIMS1, RING1, RNF13, RNF14, RNF144B, RNF157, RNF40, RORA, RP1L1, RPF1, RPS6KA1, RRAGA, RRBP1, RSPH6A, RTN4RL1, SACK1F, SCN4B,
SDCBP2, SDCCAG8, SDF2L1, SEC23B, SEC62, SELENOM, SERF2, SETD4, SETMAR, SGIP1, SGK1, SH2B1, SH3BP5L, SHANK1, SIX2, SIX5, SKA2, SKIDA1, SLA, SLC10A6, SLC11A2, SLC12A4, SLC12A9, SLC15A2, SLC16A11,
SLC1A2, SLC22A17, SLC25A20, SLC25A29, SLC25A34, SLC25A42, SLC25A47, SLC26A5, SLC2A4, SLC33A2, SLC35G1, SLC38A10, SLC38A3, SLC39A11, SLC39A7, SLC41A1, SLC41A3, SLC43A1, SLC45A4, SLC46A3, SLC47A1, SLC47A2, SLC5A4, SLC5A6, SLC6A17,
SLC9A3, SLCO2A1, SMAD5, SMAD6, SMAD7, SMDT1, SMIM20, SMO, SMPD4, SMYD3, SNAP91, SNAPC5, SNN, SNPH, SNRK, SNRNP27, SOBP, SORBS3, SOX30, SOX7, SPAG1, SPATA20, SPATA24, SPESP1, SPG7,
SPIDR, SPINK5, SPOP, SPTBN4, SPTBN5, SRI, SRRM2, SRSF11, SRSF5, SSU72, ST3GAL1, ST3GAL2, ST6GAL1, ST6GALNAC3, STC1, STK25, STK32C, STK36, STK40, STMN3, STOML1, STX12, SUMO3, SUOX, SUSD5,
SYN3, SYNGAP1, SYT13, SYT15, SYT15B, SYT3, TADA2B, TAF6L, TAFA3, TAFA4, TAL1, TAMALIN, TARS2, TAS1R1, TBC1D24, TBC1D8, TBC1D9B, TBXT, TCAIM, TCF21, TECR, TET1, TEX2, TG, TGFBR2,
THRA, TIRAP, TKFC, TLE6, TLN2, TM2D2, TM9SF1, TMA7, TMA7B, TMCO4, TMED10, TMED2, TMEM144, TMEM14B, TMEM14C, TMEM14DP, TMEM14EP, TMEM175, TMEM242, TMEM245, TMEM37, TMEM38A, TMEM86A, TMEM88, TMTC2,
TMUB2, TNN, TNNI3K, TNPO3, TNRC6A, TNS2, TOM1L2, TOMM20L, TP53I11, TRAK1, TRAPPC3L, TREH, TRIT1, TRPC3, TRPC6, TSC2, TSFM, TSNAX, TSPAN14, TSPAN15, TSPEAR, TTC12, TTC23, TTC7B, TTLL7,
TTPAL, TULP4, TXNRD2, TYSND1, UAP1L1, UBE2G2, UBE2O, UBE3D, UBE4A, UBXN11, UGT1A6, UNC5D, UNK, UPB1, USH1G, USH2A, USP2, USP30, USP40, USP46, UST, VEGFA, VEGFC, VEZT, VILL,
VIPR1, VPS52, VSIG2, WDR20, WDR5B, WDR7, WFDC1, WNT4, WSB2, WWC2, XIRP1, XPA, XTBD1, YAE1, YBX2, ZBBX, ZBTB22, ZBTB48, ZC3H3, ZCCHC3, ZDHHC7, ZFAND3, ZFYVE28, ZNF219, ZNF235,
ZNF266, ZNF384, ZNF511, ZNF512, ZNF512B, ZNF518B, ZNF521, ZNF561, ZNF562, ZNF580, ZNF697, ZNF76, ZP1, ZSCAN18, ZSCAN30

Study: PMC5709060
